# Bilateral choanal atresia

Organism: Homo sapiens
Source: Human Phenotype Ontology gene annotations

Bilateral absence (atresia) of the posterior nasal aperture (choana).

Genes with this phenotype in their diseases (7):
- PAICS (phosphoribosylaminoimidazole carboxylase and phosphoribosylaminoimidazolesuccinocarboxamide synthase): PHOSPHORIBOSYLAMINOIMIDAZOLE CARBOXYLASE DEFICIENCY (OMIM:619859, 1/2)
- POLR1A (RNA polymerase I subunit A): Burn-McKeown syndrome (ORPHA:1200, very frequent); acrofacial dysostosis Cincinnati type (OMIM:616462, 1/1)
- TXNL4A (thioredoxin like 4A): Burn-McKeown syndrome (ORPHA:1200, very frequent); choanal atresia-hearing loss-cardiac defects-craniofacial dysmorphism syndrome (OMIM:608572)
- FOXE1 (forkhead box E1): Bamforth-Lazarus syndrome (OMIM:241850, 2/2)
- KMT2D (lysine methyltransferase 2D): choanal atresia-athelia-hypothyroidism-delayed puberty-short stature syndrome (OMIM:620186, 4/9)
- SLC37A4 (solute carrier family 37 member 4): congenital disorder of glycosylation, type IIw (OMIM:619525, 1/1)
- TP63 (tumor protein p63): ankyloblepharon-ectodermal defects-cleft lip/palate syndrome (OMIM:106260, 1/1)

Further genes annotated to more specific terms (3):
- DCHS1 (dachsous cadherin-related 1)
- FAT4 (FAT atypical cadherin 4)
- PTH1R (parathyroid hormone 1 receptor)

Identifier: HP:0004502
Synonyms: Bilateral blockage of the rear opening of the nasal cavity; Bilateral obstruction of the rear opening of the nasal cavity
Parent terms: is a Choanal atresia
Child terms with annotated genes: Bilateral choanal atresia/stenosis (4)
